Organism: Homo sapiens
Source: Enrichr library Jensen COMPARTMENTS
Set type: proteins located in a subcellular compartment
Resource: http://compartments.jensenlab.org/

Genes (295):
ABCA2, ABCA7, ABCB6, ABCB8, ABCC8, ABCC9, ABCD4, ABCF2, ABCG5, ABCG8, ABHD12, ABHD6, AKAP6, AKAP9, AMIGO1, ANO1, ANO2, ANO6, ASPH, ATP12A, ATP1A1, ATP1A2, ATP1A3, ATP1A4, ATP1B1,
ATP1B2, ATP1B3, ATP1B4, ATP2A1, ATP2A2, ATP4B, BCS1L, BEST1, BEST2, BEST3, BEST4, CACNA1A, CACNA1B, CACNA1C, CACNA1D, CACNA1E, CACNA1F, CACNA1G, CACNA1H, CACNA1I, CACNA1S, CACNA2D1, CACNA2D2, CACNA2D3, CACNA2D4,
CACNB1, CACNB2, CACNB3, CACNB4, CACNG1, CACNG2, CACNG3, CACNG4, CACNG5, CACNG6, CACNG7, CACNG8, CAMK2D, CASQ2, CATSPER1, CATSPER2, CATSPER3, CATSPER4, CATSPERB, CATSPERD, CATSPERE, CATSPERG, CFTR, CHRNA1, CHRNA10,
CHRNA2, CHRNA3, CHRNA4, CHRNA5, CHRNA6, CHRNA7, CHRNA9, CHRNB1, CHRNB2, CHRNB3, CHRNB4, CHRND, CHRNE, CHRNG, CLCC1, CLCN1, CLCN2, CLCNKA, CLCNKB, CLDN17, CLIC1, CLIC2, CLIC3, CLIC4, CLIC5,
CLIC6, CNGA3, CNGB1, CNGB3, CNIH2, CNIH3, CNTN2, CNTNAP1, CNTNAP2, CTTN, CYC1, DLG3, DLG4, DPP6, EPS8, FKBP1B, FXYD1, FXYD2, FXYD3, GABRA1, GABRA2, GABRA3, GABRA4, GABRA5, GABRA6,
GABRB1, GABRB2, GABRB3, GABRD, GABRE, GABRG1, GABRG2, GABRG3, GABRP, GABRQ, GABRR1, GABRR2, GABRR3, GLRA1, GLRA2, GLRA3, GLRA4, GLRB, GM2A, GRIA1, GRIA2, GRIA3, GRIA4, GRID2, GRIK2,
GRIK4, GRIK5, GRIN1, GRIN2A, GRIN2B, GRIN2C, GRIN2D, GRIN3A, GRIN3B, HCN2, HERPUD1, HSPA2, HTR3A, HTR3B, KCNA1, KCNA10, KCNA2, KCNA3, KCNA4, KCNA5, KCNA6, KCNA7, KCNAB1, KCNAB2, KCNB1,
KCNB2, KCNC1, KCNC2, KCNC3, KCNC4, KCND1, KCND2, KCND3, KCNE1, KCNE2, KCNE3, KCNE5, KCNF1, KCNG1, KCNG2, KCNG3, KCNG4, KCNH1, KCNH2, KCNH4, KCNIP1, KCNIP2, KCNIP3, KCNIP4, KCNJ1,
KCNJ11, KCNJ14, KCNJ16, KCNJ2, KCNJ3, KCNJ4, KCNJ5, KCNJ6, KCNJ8, KCNK1, KCNK2, KCNK4, KCNK6, KCNMA1, KCNMB1, KCNMB2, KCNMB3, KCNMB4, KCNN4, KCNQ1, KCNQ2, KCNQ3, KCNQ4, KCNQ5, KCNS1,
KCNS2, KCNS3, KCNT1, KCNT2, KCNU1, KCNV1, KCNV2, LRRC26, LRRC8A, MCU, MCUB, MICU1, MICU2, MT-CYB, NLGN1, OLFM2, OLFM3, PDE4D, PKD1L1, PKD2L1, PLN, PMPCB, PORCN, PRKACA, PTK2B,
PTPA, RYR1, RYR2, RYR3, SACM1L, SCN10A, SCN11A, SCN1A, SCN1B, SCN2A, SCN2B, SCN3A, SCN3B, SCN4A, SCN4B, SCN5A, SCN7A, SCN8A, SCN9A, SCNN1A, SCNN1B, SCNN1G, SHANK1, SHISA6, SHISA7,
SHISA8, SHISA9, SLC26A6, SLC9A1, SMDT1, STX1A, STXBP5, TRPC4, TRPC5, TTYH1, TTYH2, TTYH3, UQCR10, UQCRB, UQCRC1, UQCRC2, UQCRFS1, UQCRQ, VWC2, VWC2L

Gene set: Transmembrane transporter complex
